lateral part of m2A
Mus musculus, Enrichr library Allen Brain Atlas

Set type: genes expressed above or below the brain average in a brain structure
Resource: http://www.brain-map.org/

Up-regulated or higher (301):
C1ORF185, Vamp5, Ints3, Fermt1, Rce1, Cep192, Pdcl2, Ap1s2, Ripor3, Slc47a1, Rnd1, Casp9, Col18a1, Drd5, Atp8b3, Tlcd2, Amn, Tlr3, Cited1, ZNF627, Phtf1, Slc16a3, Lrrc43, Paqr6, Pax5,
Haus6, Gimap6, Or4b1, Psmb9, Gpc5, Spic, Trim7, Rgs9bp, Dhx35, Sars2, Angptl4, Lgi3, Dlg5, Map3k13, Vamp1, Cldn7, Zdhhc12, Il23a, Il18rap, Itpr3, Map3k15, Ttc21a, Kcnj2, Nmrk2, Ngfr,
Batf, Terf2ip, Plcxd3, Pnkd, L3mbtl4, Cfap184, Or51d1, Parp10, Mageb5, Commd1, Lypd6b, Gjd3, Cip2a, Clcnkb, Matcap1, Tcf7l2, Invs, Vwa5b2, Bnc2, Shbg, Mcam, Heatr5a, Anxa2, Cd3d, ZNF469,
Nt5c1a, Nova1, Slc26a5, Adam20, Pjvk, Slc18a2, Lrrc3c, Sntn, Ccdc27, Cxcl2, Nid2, Miox, C16ORF70, Zfhx3, Hmgcll1, Mmp10, Cbln3, Fam3b, Nsmaf, C3ar1, Ppil4, Pcca, C8g, Kremen2, Apoc4,
Gxylt1, Shroom4, Stk24, Csf2ra, Med1, Lsm6, Fam120c, Plxdc1, Ednra, Adamtsl3, Pdk3, Neurod4, S100a13, Rdx, Nfkbib, Lrrc61, Crybb2, Mecom, Efcab9, Npff, Lmln, Sun3, Abca1, Nup35, Rhoh,
Dtl, Hjurp, Krt16, Atpsckmt, Ly6g6d, RPS4Y1, Ccdc125, Rwdd2a, Nr2e1, Prkag3, Ifna4, Exd1, Pla2g12a, Npr1, Sema7a, 1700024G13Rik, Wnt6, Disp1, Cdca5, Ccdc17, Aldh1l1, Rnd2, Pip5kl1, Washc4, Slc6a11,
Rhbdl2, TAS2R4, Zfp711, Ttc16, Th, Vsig10l, Vamp4, SLFN12L, Ptprm, Mapkapk3, Hsf4, ZNF226, Il2ra, Slc17a6, Nhej1, Ap1m2, Cbfb, Il24, Crebl2, Nek3, Trpv6, Bend6, Or8i2, Plin5, Spint1,
Unc13c, Riok1, Angpt4, Ankrd44, Mtnr1b, Fzd1, C17ORF104, Sema3f, Srpk3, Gkn2, Slc26a3, Xaf1, Pramel13, Nphs1, Ahnak, Grpel2, Wbp2nl, Clgn, Slc26a11, Klhl1, Nup42, Gkap1, Cachd1, Chrm2, Metrn,
Kcnj1, Cubn, Cnot6, Rpe65, Prdx4, Fcrl5, Wrn, Cecr2, Cdc7, Clec11a, Pfn4, Ebf3, Il33, C19ORF40, Plscr5, Ttn, Slc6a12, Ugt2a2, Slc2a2, Gtpbp8, Mpl, Ephb1, Crls1, Apoh, Setx,
Gbx2, Ube2e1, Ddx28, Uap1l1, Wnt5b, Slc35e4, Isl2, Duox1, Golt1a, Tsen15, Pf4, Idi1, Erp27, Pla2g4f, Pigl, Icmt, Adgrg6, Plxna1, Ninl, Snx30, Krt39, Ibsp, Tmem121, Mill2, Rras,
Slc6a20b, PCDHGB3, Rtkn2, Hfm1, Dmbx1, Peds1, Efhc1, Spag6, C10ORF82, Edn2, Pfkfb1, Sema6a, Pcdhb16, Cd83, Txndc8, Mmp27, Abhd15, Kcnmb2, Wt1, Il1f10, Dzip3, Msc, Dpys, Rxrg, Gin1,
Tmem154, Styxl2, Ltbp3, Marchf11, Il23r, Zfp182, Htr2c, Pdcd2l, Nrl, C19ORF38, Asgr2, Slc25a45, Cad, Bfsp1, Rnase11, Rnase12, Ttf2, Catsperg2, C12ORF29, Syt2, Gpr183, Glra3, Stk33, Pign, Mfng,
Rps8

Down-regulated or lower (300):
Krt84, LOC100130301, Ehd2, Galnt4, Mageb1, Azin1, Sec63, Osgin1, Rnf121, Dscam, Nmt2, Bcorl1, Mcrs1, Emd, Irak1bp1, Parp14, Socs6, Dera, Nipsnap3a, Fbxl6, Tram2, C1qtnf7, Adi1, OR1S1, Cacnb1,
Lmo7, Dlgap3, Galnt7, Tmem196, Slc33a2, Get4, Hars2, Nuak1, Ghrl, Slc30a4, Nab1, Ston1, Ak4, Lrrc55, Rtn4rl1, Gsx2, Dpyd, Tnfrsf19, Kcnmb4, Hsf2, Ndst1, Lad1, Aup1, ISY1-RAB43, Stk3,
Rgs1, Wdr27, Pan3, Acmsd, C19ORF43, Arhgap25, Thnsl2, Nras, Pak2, Gabrg3, Ctnna2, Gtf3c5, Hrh1, Izumo1, Csrnp2, Paics, Cxcl10, Klhl15, Krtcap2, Numbl, Arl4a, Ddah2, Vps16, Trpc6, Arf6,
Txndc11, Wdr86, Nubpl, Mrps23, Matn2, Rest, Cd226, Il6ra, Ptgs2, ZNF616, Fmo1, Rc3h1, Nr2c2ap, Zfp865, Adh7, Setdb2, Seh1l, C1ORF35, Nucb2, Tmem247, C17ORF70, Ufsp1, Rin2, Btk, Cinp,
Cmpk1, C14ORF180, Tgfbr2, C5ORF30, Cnot1, Fcf1, Cripto, Eri1, Poc1a, Fam53a, Tbck, Taf12, Zbtb22, Fars2, C17ORF80, Rfc1, Carm1, Tmem114, Top3b, Socs3, Ybx1, Lair1, Sim1, Cacng4, Sec24d,
Grhl1, ZNF208, Lclat1, Ppm1m, Bcl7c, C9ORF85, Polr3e, Pard3, Ttl, Mier2, Fabp5, Mfrp, Iqce, Exoc3l2, Retreg1, Rnf167, Plod2, Trhde, Dph3, Sec16b, Lrch2, Pwp1, C2ORF50, Cdc73, Cnot8,
Gabpb2, Nr2f1, Peli1, C9ORF131, Psmd8, Eps8l1, Abhd12b, Gba2, Pmepa1, Gimap8, Homer2, Twf2, DAZ2, Pcgf6, C2ORF88, Fxyd1, Abhd5, C19ORF57, Fgf8, Ppil1, Spata24, Syt8, Arl15, Yap1, Als2,
Padi1, Slc22a3, Slc35b3, Dennd1a, Efl1, Zfp879, Cryba4, Pts, Rpl18a, Adamts18, Vps4a, Dgkg, Slc68a1, Comt, Dppa4, Pnpla2, Slc25a35, Acer1, Mdfi, Itgb5, Dmbt1, B3galnt1, Pyroxd2, Fyb2, Gja8,
Pcdha7, Gpr82, Srbd1, Ccr6, C19ORF47, Col22a1, Dlgap5, C20ORF173, Ucp2, Armc10, Slc10a1, Sdk2, Alpk1, Tpm3, Rbp4, Eif4ebp3, Actn4, Tyrobp, TTC30A, Ly6g5b, Tomm6, Slc5a9, Zbtb35, Rab3b, Mtx2,
Fcgbp, Dnaja4, Rfc3, Zfp82, Npbwr1, Mcm4, Camk1g, Xirp2, Surf4, Arhgef16, Cyb5r4, Ajap1, Alkbh1, Acvr1c, Haus1, Qrich1, Med12, Atp11b, Heg1, Ctnnd1, Ppfia2, Cdc20, Brd3, Wee2, Gemin5,
Col6a6, Tmem237, Nlrp5, Obscn, C17ORF50, Ntsr1, Hbp1, Tmem9b, Dcdc2a, Ssh2, Sult1c2, Rab22a, Nuf2, Hsd17b6, Bsx, Kmt5c, Fbxo42, Prr14, Bhlha15, Ccdc54, REG1A, Cnot6l, Msl1, Entrep1, Alkbh8,
Grap2, Acsl4, Unc119b, Ech1, Riox2, Spmip8, Bag4, Fancg, Htr3a, Ubxn6, Shmt1, SULT1C3, Trappc5, Exoc5, Aplf, Jpt2, Pcif1, Larp1, Dlg3, Tssk4, Ilkap, Arpc5, Phf21b, Cxcr1, Pkn2
